Organism: Homo sapiens
Source: miEAA, miRTarBase mature

microRNAs (17):
hsa-miR-3184-5p, hsa-miR-149-3p, hsa-miR-4508, hsa-miR-6825-5p, hsa-miR-6883-5p, hsa-miR-4755-3p, hsa-miR-18a-3p, hsa-miR-6784-5p, hsa-miR-218-5p, hsa-miR-4688, hsa-miR-4265, hsa-miR-6785-5p, hsa-miR-6743-5p, hsa-miR-4283, hsa-miR-4728-5p, hsa-miR-423-5p, hsa-miR-486-3p

microRNA set: STRN4
